MP:0012253 abnormal intersomitic vessel morphology
Mus musculus, Enrichr library MGI Mammalian Phenotype 2017

Set type: genes associated with a phenotype

Genes (18):
Flna Mib1 Piezo1 Ptprj Fkbpl Zfp36l1 Ptprb Hif1a Acvrl1 Mapk7 Efnb2 Plxnd1 Sema3e Pik3ca Wasf2 Foxo1 Eng Myl7
